# Cleavage of Growing Transcript in the Termination Region

Organism: Homo sapiens
Source: Harmonizome dataset Reactome Pathways 2014
Set type: pathway

Genes (42):
- ALYREF (Aly/REF export factor)
- CDC40 (cell division cycle 40)
- CLP1 (cleavage factor polyribonucleotide kinase subunit 1)
- CPSF1 (cleavage and polyadenylation specific factor 1)
- CPSF2 (cleavage and polyadenylation specific factor 2)
- CPSF3 (cleavage and polyadenylation specific factor 3)
- CPSF7 (cleavage and polyadenylation specific factor 7)
- CSTF1 (cleavage stimulation factor subunit 1)
- CSTF2 (cleavage stimulation factor subunit 2)
- CSTF3 (cleavage stimulation factor subunit 3)
- DHX38 (DEAH-box helicase 38)
- LSM10 (LSM10, U7 small nuclear RNA associated)
- LSM11 (LSM11, U7 small nuclear RNA associated)
- MAGOH (mago homolog, exon junction complex subunit)
- NCBP1 (nuclear cap binding protein subunit 1)
- NCBP2 (nuclear cap binding protein subunit 2)
- NUDT21 (nudix hydrolase 21)
- PABPN1 (poly(A) binding protein nuclear 1)
- PAPOLA (poly(A) polymerase alpha)
- PCF11 (PCF11 cleavage and polyadenylation factor subunit)
- RBM8A (RNA binding motif protein 8A)
- RNPS1 (RNA binding protein with serine rich domain 1)
- SLBP (stem-loop histone mRNA binding protein)
- SNRPB (small nuclear ribonucleoprotein polypeptides B and B1)
- SNRPD3 (small nuclear ribonucleoprotein D3 polypeptide)
- SNRPE (small nuclear ribonucleoprotein polypeptide E)
- SNRPF (small nuclear ribonucleoprotein polypeptide F)
- SNRPG (small nuclear ribonucleoprotein polypeptide G)
- SRRM1 (serine and arginine repetitive matrix 1)
- SRSF1 (serine and arginine rich splicing factor 1)
- SRSF11 (serine and arginine rich splicing factor 11)
- SRSF2 (serine and arginine rich splicing factor 2)
- SRSF3 (serine and arginine rich splicing factor 3)
- SRSF4 (serine and arginine rich splicing factor 4)
- SRSF5 (serine and arginine rich splicing factor 5)
- SRSF6 (serine and arginine rich splicing factor 6)
- SRSF7 (serine and arginine rich splicing factor 7)
- SRSF9 (serine and arginine rich splicing factor 9)
- U2AF1 (U2 small nuclear RNA auxiliary factor 1)
- U2AF2 (U2 small nuclear RNA auxiliary factor 2)
- UPF3B (UPF3B regulator of nonsense mediated mRNA decay)
- ZNF473 (zinc finger protein 473)

Link: http://www.reactome.org/PathwayBrowser/#/R-HSA-109688
